Organism: Homo sapiens
Source: ChEA3 tissue library, ovary
Content: genes co-expressed with the factor in samples of this tissue

Co-expressed genes (300):
ZNF355P, PRAMEF17, DYTN, TMCO5A, BMS1P2, DNAH8, ZNG1F, BMS1P10, UBE2Q2P1, ANKRD20A7P, AMY2B, ZNF658B, ANKRD20A8P, SHOC1, OVOS2P, ANKFN1, HYDIN, BMS1P1, HNRNPA3P4, NBPF7P, TECTB, RGPD4, TG, RGPD8, POTEH,
NPSR1, ADGRG4, TNNI3K, AC068279.3, SMG1P5, REG1B, AC093642.5, MROH9, PTPN20, ANKRD20A3P, BP-2189O9.2, GOLGA6L6, SLC9C2, RP11-403I13.4, MGAM2, GRXCR1, IGKV2-26, OR4K5, ANKRD20A17P, RP11-45D17.1, OR2T5, RP11-667F9.1, ANKRD20A1, KRABD5P1, OR2T3,
SPATA31D4, LRRC37A4P, POTEB2, OR6K3, HFM1, OR10K1, SPMIP7, CC2D2B, MORC1, OR52N1, ASAH2, MUC7, DNAH6, GYPB, POTEB3, RP11-294C11.1, NF1P1, OR4F3, AMBN, SULT1C3, RGPD1, OR52A4P, CTBP2P1, GSTA12P, FRMD7,
OR10K2, OR5K4, MCF2, RP11-755J8.1, CR848007.2, OR4F7P, TPTE2, DNTT, SLC26A5, POTEG, RP4-614C10.4, RP11-294C11.8, TAS2R16, OR52B4, SMG1P3, UBTFL3, TMIGD1, RP11-294C11.9, OR10J4, ELAVL4, PARGP1, ZNF658, ATP13A5, OR2M1P, ADAM7,
USP17L2, WDR49, SPATA31D3, OR52D1, RP11-626K17.5, PLSCR5, GSTA6P, OR10W1, SLCO6A1, OR6K4P, SLC9B1P4, NBPF25P, PPP1R3A, MUC17, CH17-13I23.1, UGT2B11, OR14C36, MTCO3P23, AC104389.32, OR4Q3, OR2T2, OR13C2, RGPD3, UBTFL2, SLC9B1P2,
POTEC, AMY2A, RP11-96F8.1, RP11-481N16.1, OR9K2, FAM90A24, SLC9C1, SLC9B1P3, USP17L11, RP11-72M10.2, DEFB109A, MYO1H, DEFB105B, NBPF9, RGPD5, ANKRD36C, OR4F17, OR52B2, CASP12, ZPBP, DEFB108A, PDE6C, LRTM3, OVCH1, NBPF6,
CNTNAP5, OR6C4, DEFB106B, RP11-294C11.11, OR2T4, ZNF72BP, OR12D1, OR2M3, CSN2, IGKV2D-26, OR6C2, FRMPD2B, BX072566.1, TSBP1, ADH5P4, RP11-144A16.3, DEFB108D, SPAG17, RP11-358N4.6, TRIM51, IGKV1OR1-1, SPATA31D5P, UGT2B28, OR5A1, KIR3DL1,
DEFB109B, CASP1P2, PLET1, SMG1P4, OR4C5, OR1L4, OR8A1, UBTFL5, SEMG1, NF1P2, GUCY2F, CA10, OR4P4, UGT2B24P, RP11-368M16.3, RP11-1396O13.14, HYDIN2, RP11-163O19.10, PTPN20CP, UGT2B25P, ANKRD30A, TACR3, SDR16C6P, RP13-157F18.2, ASIC5,
OR4A47, SLFN14, CDH12P2, PRAMEF11, OR10J3, MROH2B, ZP2, PSMA8, DDX4, OR10J1, CPO, OR4H12P, CH17-264B6.4, OR51D1, OR1N2, PATE1, CT47A12, CUBNP3, PRAMEF27, CUBNP1, DPPA3P2, LPA, GPRC6A, OR10A5, CCDC179,
CT55, AMYP1, MGAT4D, FBXO47, REXO1L2P, OR2H1, LRRC72, DNAH12, ANKRD31, SLC25A31, RP11-1378G18.1, CHEK2P3, ANKRD20A4P, SI, IL22, OR52I2, TRAV14DV4, ANKRD30BP1, KRTAP20-3, CR1L, OR4F21, OR4K11P, CYLC1, RFX6, LUZP4,
PPIAL4E, DEFB128, OR8D1, RP3-401D24.1, OR4D8P, CNTNAP3, WDR64, PRAMEF25, RIT2, TRIM51G, OR8K1, AC006548.19, TCP11X3P, OR10G6, OR52J3, TRIM75, GUCY1B2, OR4C7P, GABRR3, OR4K1, TRIM49D2, NPIPB9, TCP11X2, PPIP5K1, TRIM53BP,
OR4A4P, TRIM48, C2orf78, OR5BB1P, AC125634.1, IFNA4, DNAH3, OR6C75, OR4X1, RP4-614C10.3, BPIFC, FAM106C, SPATA31A1, SPANXN4, SSU72L3, C18orf63, DAZL, SMR3A, SMG1P1, OR51G1, TARDBPP2, RP11-368J21.3, OR4F4, SAXO1, OR9I3P

Transcription factor: ZNF717 (zinc finger protein 717)
